Organism: Homo sapiens
Source: Enrichr library HuBMAP ASCT plus B augmented w RNAseq Coexpression
Set type: marker genes of a cell type
Resource: https://hubmapconsortium.github.io/ccf-asct-reporter/

Genes (99):
ACTL6B, AMER2, AMER3, ANKS1B, AP3B2, ATCAY, CA10, CACNA1A, CACNG2, CADPS, CELF3, CELF4, CHGB, CLASP2, CNDP1, CNTN2, CNTNAP5, CPNE6, CRB1, CTNNA2, DCX, DDX25, DGKB, DIRAS2, DISP2,
DPP6, ELAVL3, ELAVL4, FAM135B, FRRS1L, GABRA1, GAD2, GFAP, GPM6A, GPR12, GRIA2, GRIA4, GRM1, GRM3, GRM7, HTR5A, JAKMIP2, KCNB1, KCNC2, KCNJ6, KCNJ9, KCNK10, LGI1, LINC01378, LRRTM2,
MAGI2, MCF2L2, MMD2, MOBP, MYT1L, NAPB, NRXN1, NTRK3, OPALIN, PAK3, PCSK2, PMP2, RAB3C, RFX4, SCG3, SCN1A, SCN3B, SERTAD4BP, SEZ6, SEZ6L, SLC17A6, SLC1A2, SLC24A2, SLC39A12, SLC4A8,
SLC7A14, SNTG1, SRGAP3, SRRM4, SSTR2, ST18, ST8SIA3, STMN4, SV2B, SVOP, SYNPR, SYP, SYT5, TCEAL6, TMEM130, TMEM196, TNR, TRPM3, TTYH1, UNC79, UNC80, VSTM2A, VWC2L, XKR4

Gene set: Oligo L3-6 Opalin Enpp6 (id:479)
